# cataract 20 multiple types

Organism: Mus musculus
Source: Rat Genome Database disease ontology annotations
Evidence codes: IAGP association of genotype and phenotype; ISO sequence orthology

A cataract that has material basis in heterozygous mutation in the CRYGS gene on chromosome 3q27.

Genes annotated directly (2):
- Crygs (crystallin, gamma S): IAGP from MouseDO; ISO from OMIM; ISO from ClinVar PMID:16141006
- Gfer (growth factor, augmenter of liver regeneration): ISO from ClinVar PMID:28492532

Identifier: DOID:0110240
Synonyms: CTRCT20
Parent terms: is a autosomal dominant disease; is a cataract
